GO term: farnesyl diphosphate catabolic process
Species: Mus musculus
Database: Gene Ontology annotations
Description: The chemical reactions and pathways resulting in the breakdown of farnesyl diphosphate.
Identifier: GO:0045339
Synonyms: farnesyl diphosphate breakdown; farnesyl diphosphate catabolism; farnesyl diphosphate degradation
Parent terms: is a phospholipid catabolic process; is a terpenoid catabolic process; is a farnesyl diphosphate metabolic process
Aspect: biological process
Evidence codes: IEA electronic annotation; ISO sequence orthology; ISS sequence or structural similarity

Genes annotated directly (1):
- Plpp6 (phospholipid phosphatase 6): involved in, ISS; IEA; ISO
